ZNF485 (zinc finger protein 485)
Homo sapiens, ChEA3 tissue library, cervix

Content: genes co-expressed with the factor in samples of this tissue

Co-expressed genes (300):
HNRNPA1L3, B3GALT1, ZNF492, KCNH6, RPSAP46, FTH1P2, ADD2, PCSK2, C10orf67, TMC5, ZNF652, CHRNB4, RPL21P122, HES7, SLC23A3, MIR1915HG, HINT3, ADH6, NAP1L1P1, PLA2G4D, C19orf48P, CCDC144NL, TMC1, LMOD3, SLC19A3,
SNHG32, RNASEH2B, TMEM67, FCGR2A, SCAND3, FAM178B, HMGB1P39, CLN8, C17orf67, SLITRK1, MIA2, ZNF75A, SIAE, GNRHR2, PGBD4, EPHA10, PAFAH2, PCDHB1, EFR3B, RPL12P42, GRAMD4P3, AL354828.1, TTLL10, SULT1A1, ZDHHC15,
NOTO, RP11-274B21.12, GFRA1, MTHFD2P1, MON1B, ZNF782, FAM117A, DNM1P46, RNF32, ABCC13, RP11-153M7.3, SEPTIN7P2, FAM161A, ALG14, ZNF101, RAMP3, RP11-542C16.2, ZFP2, UGT2A1, PCDHB16, IQCN, SERTAD3, SLC4A1, DFFB, MPP4,
ZNF70, PCNX2, INSL3, RASL10A, ZNF320, ILKAP, GOLGA2P9, RPS11P6, RELN, SUCLG2P4, EIF1AY, AIRIM, ZNF578, GDPGP1, ZNF875, KANK3, AC006509.7, KAT7, GPATCH2, LLNLF-173C4.1, LGALS14, KRTAP5-4, RP11-805F19.4, LRMDA, MYH13,
SNX18P12, HNRNPA1P40, ZIC4, AC068044.1, DSCAM, AC126365.1, MCHR2, OR7E21P, MYH4, ATP12A, RP11-262D11.2, RBMXP2, RP11-473P24.2, RP1-140J1.4, PRORY, RAC1P4, MDGA2, SNX18P14, YIPF4, CH17-125A10.1, TTC39C, SPTSSB, HNRNPABP1, KRT18P51, FAM197Y2,
HNRNPA1P43, PPIAP13, KRT8P24, SLC39A5, CCDC60, RP11-417N10.5, SLC30A7, PCP4, RP11-345J4.3, LGI1, CDC5L, GPR4, HAVCR1, CTD-2349B8.1, SLC14A1, FREM2, AC138517.6, KNG1, WFDC11, SV2B, NRL, GLYATL2, PM20D2, LIPE, LRRC37A5P,
RGS11, SLC36A2, TEKT3, RAB2B, LRRC43, NPAP1P2, NOXO1, CTB-50L17.14, EEF1A1P5, EXD1, NKAP, TUBA5P, ADCY9, SLC30A8, BMS1P17, ARIH1, EMX2, RP11-756P10.3, COL28A1, CCDC192, RP11-553P9.1, SSTR2, TIAL1, PRRT3, NBEAP1,
GDF5-AS1, PPM1N, GFRAL, SCUBE1, TCEANC2, DMGDH, NRROS, SUN3, KRT8P18, FMR1, P2RX2, PDE1B, TRIM72, SEC14L6, ZNF321P, AC027612.3, CD180, AC006486.9, PNLIPP1, CYCSP35, ZNF546, CCNL1, BDKRB1, BMP4, SKA2P1,
ALOX12P2, FUT2, ROR1, PEX5L, IFT22, MBD5, HNRNPA1P54, MYOG, LAMB4, HOOK2, FGF18, NPM1P27, CLCN3P1, LRRTM4, PPM1D, SUZ12P1, GBP1P1, WNK4, HMGN2P3, AC004076.7, KCNMB1, ADCY1, BCAS3, RP4-701O16.5, SHANK2,
PPP1R14BP2, RP11-628J14.1, CTC-429P9.4, CTD-2331H12.8, ZNF440, TAF8, C12orf60, SYCP3, CTC1, BHMT, SFTPB, HERC2P5, FAM180A, RP11-457M11.6, VDAC1P8, GP2, HP, TADA2B, HERC2P8, SNX29P2, ZNF543, LRRC25, CRX, AC008132.13, CCDC27,
OLA1P2, FAABTP, KRT8P11, RPL23A, PMCHL2, TRIM37, POM121L9P, MALRD1, RP11-507J18.1, PPM1F, C1orf50, ZBTB20, AC098614.2, FAM110D, RGS9, LRRC37A3, ANXA2R, CALM2P2, TBXA2R, NDUFS7, CNR2, TLK2, STEEP1, GPR27, MRO,
RP4-673D20.3, SYT5, GRB14, FAM76A, PLCE1, AC136289.1, KIAA1210, EMC3-AS1, TRIM61, HOXB13, LRRD1, TAPBPL, AC074141.3, THAP5, TLR7, AC007040.11, ZNF419, CATSPER2, ZNF264, LSP1P3, OR5AC4P, OR5AK2, RP11-748L13.7, SIGLEC20P, TRAV28
